Organism: Mus musculus
Source: CellMarker 2.0
Tissue: Intestine
Condition: normal

Marker genes (5):
- Ang4 (angiogenin, ribonuclease A family, member 4): experiment (PMID 30886411)
- Defa17 (defensin, alpha, 17): experiment (PMID 30886411)
- Defa22 (defensin, alpha, 22): experiment (PMID 30886411)
- Defa24 (defensin, alpha, 24): experiment (PMID 30886411)
- Lyz1 (lysozyme 1): experiment (PMID 32052574)

Cell type: Paneth cell, Intestine
Cell Ontology: CL:0000510
Papers: Scalable analysis of cell-type composition from single-cell transcriptomics using deep recurrent learning. Nature methods 2019 (PMID 30886411) | MEX3A regulates Lgr5 + stem cell maintenance in the developing intestinal epithelium. EMBO reports 2020 (PMID 32052574) | The RNA-binding protein tristetraprolin regulates RALDH2 expression by intestinal dendritic cells and controls local Treg homeostasis. Mucosal immunology 2020 (PMID 32467605)
